microvillus
Dictyostelium discoideum, Gene Ontology annotations

Thin cylindrical membrane-covered projections on the surface of an animal cell containing a core bundle of actin filaments. Present in especially large numbers on the absorptive surface of intestinal cells.

Identifier: GO:0005902
Parent terms: is a actin-based cell projection
Aspect: cellular component
Evidence codes: IBA biological aspect of ancestor

Genes annotated directly: is active in, IBA (8):
myoA, myoB, myoC, myoD, myoE, myoF, myoG, myoK
